positive regulation of myofibroblast differentiation
Homo sapiens, Gene Ontology annotations

Any process that activates or increases the frequency, rate or extent of myofibroblast differentiation.

Identifier: GO:1904762
Synonyms: positive regulation of myofibroblast cell differentiation; up regulation of myofibroblast cell differentiation; up regulation of myofibroblast differentiation; up-regulation of myofibroblast cell differentiation; up-regulation of myofibroblast differentiation; upregulation of myofibroblast cell differentiation
Parent terms: is a positive regulation of cell differentiation; is a regulation of myofibroblast differentiation
Regulates: positively regulates myofibroblast differentiation
Aspect: biological process
Evidence codes: IEA electronic annotation; IMP mutant phenotype

Genes annotated directly (2):
- MIR21 (microRNA 21): involved in, IMP PMID:20533548
- PARP1 (poly(ADP-ribose) polymerase 1): involved in, IEA
